# Hyperglycinemia

Organism: Homo sapiens
Source: DisGeNET, all sources
Class: Disease or Syndrome

Score 0.1 to 0.3 (12):
AMT, GCSH, GLDC, MMUT, PCCA, PCCB, SLC7A7, PSAT1, GLRX5, SLC30A10, MMAA, MMAB

Score below 0.1, mostly text-mined (2):
NFU1, ISCA2

UMLS: C0268559
